# centriolar satellite

Organism: Xenopus tropicalis
Source: Gene Ontology annotations
Aspect: cellular component
Evidence codes: IBA biological aspect of ancestor; IEA electronic annotation; ISS sequence or structural similarity

A small (70-100 nm) cytoplasmic granule that contains a number of centrosomal proteins; centriolar satellites traffic toward microtubule minus ends and are enriched near the centrosome.

Genes annotated directly (6):
- bbs4 (Bardet-Biedl syndrome 4): located in, ISS; IEA
- c2cd3 (C2 calcium-dependent domain containing 3): located in, ISS | is active in, IBA
- ssx2ip (SSX family member 2 interacting protein): located in, IEA | is active in, IBA
- tbc1d31 (TBC1 domain family member 31): located in, ISS; IEA
- wdr90 (WD repeat domain 90): located in, ISS; IEA
- zmynd10 (zinc finger MYND-type containing 10): located in, IEA | is active in, IBA

Genes annotated directly: located in, IEA (8):
cep20, bbs2, ccdc61, mcrs1, bbs1, bbs5, cstpp1, mib1

Genes annotated directly: is active in, IBA (10):
- ccdc13 (coiled-coil domain containing 13)
- ccdc14 (coiled-coil domain containing 14)
- ccdc57 (coiled-coil domain containing 57)
- cep131 (centrosomal protein 131kDa)
- cep290 (centrosomal protein 290)
- KIAA0753 (KIAA0753)
- knstrn (kinetochore localized astrin (SPAG5) binding protein)
- pcm1 (pericentriolar material 1)
- ssx2ipl (synovial sarcoma, X breakpoint 2 interacting protein like)
- wdr62 (WD repeat domain 62)

Identifier: GO:0034451
Parent terms: is a cellular anatomical structure; part of centrosome
